# Neonatal short-limb short stature

Organism: Homo sapiens
Source: DisGeNET, all sources
Class: Finding

Score 0.1 to 0.3 (12):
COL1A1, COL1A2, COL2A1, SLC26A2, EVC, FGFR3, GLI1, PTH1R, RMRP, SOX9, DYNC2LI1, EVC2

UMLS: C1850171
